NEURODEVELOPMENTAL DISORDER WITH HYPOTONIA AND CHARACTERISTIC BRAIN ABNORMALITIES
Homo sapiens, Rat Genome Database disease ontology annotations

This disease is an autosomal recessive disorder characterized by impaired intellectual development with striking radiologic abnormalities of the lateral ventricles.

Identifier: DOID:9007909
Synonyms: NEDHBA; SLC4A10-related condition; SLC4A10-related neurodevelopmental disorder
Parent terms: is a Neurodevelopmental Disorders; is a Nervous System Malformations
Evidence codes: IAGP association of genotype and phenotype

Genes annotated directly (1):
- SLC4A10 (solute carrier family 4 member 10): IAGP from ClinVar; IAGP from OMIM; IAGP from ClinVar PMID:25741868
